# interleukin-1 receptor activity

Organism: Xenopus laevis
Source: Gene Ontology annotations
Aspect: molecular function
Evidence codes: IEA electronic annotation

Combining with interleukin-1 to initiate a change in cell activity. Interleukin-1 is produced mainly by activated macrophages and is involved in the inflammatory response.

Genes annotated directly: enables, IEA (6):
- il18r1.L (interleukin 18 receptor 1, gene 1 L homeolog)
- il18rap.L (interleukin 18 receptor accessory protein L homeolog)
- il1r1.S (interleukin 1 receptor type 1 gene 1 S homeolog)
- il1r2.L (interleukin 1 receptor type 2 L homeolog)
- il1rap.L (interleukin 1 receptor accessory protein L homeolog)
- il1rap.S (interleukin 1 receptor accessory protein S homeolog)

Identifier: GO:0004908
Synonyms: IL-1 receptor activity; IL-1R
Parent terms: is a cytokine receptor activity
Child terms with annotated genes: interleukin-1, type II, blocking receptor activity (1)
